Alzheimer's disease 2
Rattus norvegicus, Alliance of Genome Resources disease annotations

An Alzheimer's disease that is characterized by an association of the apolipoprotein E E4 allele.

Identifier: DOID:0110035
Synonyms: AD2; Alzheimer's Disease Type 2; Alzheimer Disease 2; Alzheimer Disease 2, Late-Onset; Alzheimer Disease Associated With Apoe4; Alzheimer disease associated with APOE E4
Parent terms: is a autosomal dominant disease; is a Alzheimer's disease
Evidence codes: IEA electronic annotation

Associated genes (1):
- Apoe (apolipoprotein E): implicated via orthology, IEA based on APOE (Hsa)
